mitotic spindle microtubule
Homo sapiens, Harmonizome dataset GO Cellular Component Annotations 2025

Link: http://amigo.geneontology.org/amigo/term/GO:1990498
Set type: cellular component
Association: gene-cellular component associations from curated gene annotations
Measurement: association by literature curation

Genes (16):
CEP295, CLTC, EML3, HAUS1, HAUS2, HAUS3, HAUS4, HAUS5, HAUS6, HAUS7, HAUS8, HNRNPU, MAP1S, MAPRE1, SKA1, TUBG1
